Organism: Bos taurus
Source: Gene Ontology annotations
Aspect: biological process
Evidence codes: IBA biological aspect of ancestor; IEA electronic annotation; ISS sequence or structural similarity

Genes annotated directly (5):
- CDC20 (cell division cycle 20): involved in, IEA
- CUL3 (cullin 3): involved in, IEA
- NSMCE2 (NSE2 (MMS21) homolog, SMC5-SMC6 complex SUMO ligase): involved in, IEA; ISS
- PLK1 (polo like kinase 1): involved in, ISS; IEA
- RB1 (RB transcriptional corepressor 1): involved in, IEA

Genes annotated directly: involved in, IBA (5):
A0A3Q1M862, ANAPC11, ANAPC5, ANAPC7, CDC23

Further genes annotated to more specific terms (2):
SKA1, SKA3

GO term: positive regulation of mitotic metaphase/anaphase transition
Any process that activates or increases the frequency, rate or extent of the cell cycle process in which a cell progresses from metaphase to anaphase during mitosis, triggered by the activation of the anaphase promoting complex by Cdc20/Sleepy homolog which results in the degradation of Securin.
Identifier: GO:0045842
Synonyms: up regulation of mitotic metaphase/anaphase transition; up-regulation of mitotic metaphase/anaphase transition; upregulation of mitotic metaphase/anaphase transition
Parent terms: is a regulation of mitotic metaphase/anaphase transition; is a positive regulation of mitotic nuclear division; is a positive regulation of mitotic sister chromatid separation; is a positive regulation of mitotic cell cycle phase transition; is a positive regulation of metaphase/anaphase transition of cell cycle
Regulates: positively regulates metaphase/anaphase transition of mitotic cell cycle
Child terms with annotated genes: negative regulation of mitotic spindle assembly checkpoint signaling (2)
